phosphatidylethanolamine flippase activity (GO:0090555)
Mus musculus, miEAA, GO Annotations indirect mature

microRNAs (3):
- mmu-miR-30a-5p
- mmu-miR-425-5p
- mmu-miR-758-3p
